# myo-inositol biosynthesis

Organism: Saccharomyces cerevisiae
Source: YeastCyc, ConsensusPathDB

Genes (3):
- INM1 (inositol monophosphate 1-phosphatase INM1)
- INM2 (inositol monophosphate 1-phosphatase INM2)
- INO1 (inositol-3-phosphate synthase INO1)
